Organism: Homo sapiens
Source: Harmonizome dataset HMDB Metabolites of Enzymes
Set type: metabolite
Association: protein-metabolite associations by manual literature curation
Measurement: association by literature curation

Genes (34):
APOA1, APOA4, APOA5, APOB, APOC3, APOE, CD36, CEL, CES1, CETP, CPT1A, CPT1B, CPT2, DGAT1, DGAT2, LIPA, LIPC, LIPE, LIPF, LIPG, LPL, MGLL, MOGAT1, MOGAT2, MOGAT3,
MTTP, P4HB, PLB1, PNLIP, PNLIPRP1, PNLIPRP2, PNPLA3, PNPLA4, SLC27A1

Gene list: TG(16:0/20:4(5Z,8Z,11Z,14Z)/18:1(11Z))
Link: http://www.hmdb.ca/metabolites/HMDB44368
